# IKZF5 (IKAROS family zinc finger 5)

Organism: Homo sapiens
Source: ChEA3, ARCHS4 co-expression library
Content: the 300 genes whose expression follows the factor's most closely across public RNA-seq samples

Co-expressed genes (300):
BTG1, YPEL5, CDC42SE2, EIF1, MLECP1, RBM6, ELF1, TBC1D15, CDC42BPB, RHOH, CYLD, SARAF, B2M, CYTIP, HBP1, DNAJB9, P2RY10, CNOT12, DUSP10, CREBRF, NACC1, CXCR4, ZBTB2, CD151, ANKRD13C,
BCLAF1, GIPC1, DAZAP2, NIBAN2, DDX5, B4GALT2, MYO1C, STK17A, HDLBP, PSTK, ABI1, CTNNA1, PDCD4, ABITRAM, FKBP10, KLF6, TSC22D3, SBDSP1, MBNL1, PPP1R14B, TRAT1, NECTIN2, SERPINH1, PLXNA1, PIK3IP1,
NR2F6, XKRYP3, BCAR1, FGFR1OP2, PRKG2, CDC14A, SCRIB, AP3D1, CENPB, PLCB3, NFE2L1, PLXNB2, FSCN1, ITGB5, CD28, RORA, PTMS, H3-3B, PTPA, HDGF, RNF125, PTPRC, EIF4G1, PTPRF, PLEKHF2,
SMARCA4, MGAT4B, MORF4L1P5, LAMB2, EPN1, LZTS2, LMNB2, CD247, SLC4A2, SNRK, CD276, RRBP1, NELFB, CLK1, RCAN3, DVL1, KDELR1, ACTN4, GNA11, KIF1C, INPPL1, TRAF7, PLOD1, ZNF800, ABL1,
FBXL19, CKAP4, GPC1, CAPNS1, TSPAN4, CHMP1B, PPHLN1, PNRC2, LEPROTL1, SLC39A7, LAMC1, PHC3, MEGF8, DAG1, PKM, KPNB1, PIK3R2, FHIP2A, NT5DC2, P4HB, AP1S1, OSER1, LAMB1, MLLT1, PDAP1,
CNBP, COQ10B, ICOS, SDF4, EVI2A, TESPA1, PCNP, AKT1, BAG6, MLEC, RHOC, DAPK3, TEAD2, CRBN, TRIP6, HAUS3, DNAJC5, PRKCSH, GANAB, NDST1, PXDN, CHD4, HNRNPAB, DAB2IP, ZC3H7B,
PTK7, SBDS, HNRNPA1P36, C1D, CNOT6L, ARHGDIB, CEP170B, USP15, MAP2K2, CYTH1, P2RY8, EPHB4, CLEC2B, SRP72P2, KLF3, RPL3P2, VARS1, GPBP1, CD81, VAT1, TMEM132A, ACTN1, SRSF5, PCGF2, GALNT2,
TRBV5-1, PIK3CG, TRIO, JMJD1C, MIER1, TRBV17, N4BP2L1, INTS1, GVINP1, ARHGAP15, EMB, WAPL, TRA2A, ADCY6, UBE2D3, TAOK2, PABPN1, MAST2, MGAT4A, KIRREL1, MDK, STK17B, NR3C1, PAIP2, IL7R,
IKZF1, FLNA, TNFAIP3, MYOF, DYNLT3, CARM1, RASA2, BLTP2, CBLL1, PPP1R26, CUEDC1, PRDM2, NHSL3, U2AF2, PDIA4, ICMT, LASP1, CLUH, IRAK1, YKT6, DBN1, TRIM28, TM2D3, PLOD3, DRICH1,
TTYH3, WHAMM, SYDE1, WIPF1, SH3GL1, MTA1, ZNF358, NLGN2, SELENON, ARHGEF11, SELENOT, PELI1, MRC2, SLC39A1, FBXL4, RSRP1, NFATC2, JPT2, LAMP1, CORO1B, RIOK3, AMOTL2, SF3B1, ADAM15, TRIOBP,
ATOSA, EIF1B, EPC1, SRSF7, PPDPF, CD69, LSM14B, ATN1, LRP5, ZNF219, LAT, MOGS, AP1B1, AP2S1, NLRC3, RSL24D1, PLXNB1, GNB2, ZNF480, FAM234A, SHC1, ARFGAP1, APP, MAPRE2, ETS1,
SLC12A4, TBC1D16, IQGAP3, TOR1AIP1, CRLF3, VAV2, SELENOK, CLK4, COL18A1, EXT1, BNIP2, RNF187, CAVIN1, NDUFA5, LAMA5, SACK1H, KIFC1, MAP3K1, BMP1, NME4, CBX1, SSRP1, AJUBA, CFL1, MAT2B
